Organism: Caenorhabditis elegans
Source: WormEnrichr library GO Biological Process AutoRIF Predicted zscore
Set type: genes predicted for the term from their co-expression with genes already linked to it

Genes (200):
sma-9, clp-1, seb-3, mgl-2, itx-1, saeg-1, F21D12.3, unc-14, pde-1, tpa-1, mpz-1, pde-4, unc-103, marc-5, npr-2, T20B3.1, eat-4, lim-9, dmsr-8, hda-4, unc-2, olrn-1, pes-7, nhr-126, T01E8.1,
Y70G10A.3, tps-1, trp-1, gar-2, flp-7, gbb-1, lev-10, lgc-39, gcy-28, nhr-120, acox-3, nlg-1, C34F6.10, unk-1, dgk-5, gpa-7, unc-79, npr-28, cha-1, crim-1, lonp-2, klp-4, kcnl-3, nrx-1, dmsr-1,
pghm-1, F54G2.1, madf-9, pde-3, acds-10, aat-5, ZC581.9, sbt-1, pitp-1, ilcr-1, xbx-5, K09E9.4, DH11.5, H10E21.5, W05F2.7, unc-64, mca-3, cab-1, hif-1, ptr-8, aexr-3, nca-2, pgp-10, camt-1, sipa-1,
plc-1, scd-2, srsy-2, ace-2, Y105C5A.15, ckr-2, lgc-56, glb-25, trp-2, tmc-1, nhr-88, avr-15, sma-10, acs-17, unc-13, slo-1, nep-21, unc-9, F10E7.9, shl-1, mrp-1, jnk-1, lin-14, mgl-3, egl-21,
F46G10.2, ubc-8, ctl-2, egl-19, trk-1, fbxa-24, ampd-1, lgc-50, dgk-1, Y9C2UA.1, cest-26, atln-2, K03A11.5, arcp-1, abts-3, T12A7.2, tax-6, unc-36, unc-7, C44H9.5, tat-2, nlp-8, ida-1, pef-1, ppm-2,
ncx-4, ncx-2, aex-3, nlp-14, K05F1.6, unc-104, Y71G10AR.4, kcnl-1, nhr-5, fbxl-1, egl-2, mfsd-6, nep-26, srlf-32, C26D10.6, frpr-5, gar-1, gpcp-1, rskn-2, irld-2, unc-80, cdka-1, F32B5.6, pho-6, T28D6.5,
pdfr-1, T19D12.6, F32B5.7, ipla-7, dop-5, grk-2, daf-5, ncs-2, kcc-2, dlk-1, acs-14, tom-1, ist-1, ptl-1, cpna-5, ceh-18, exp-2, F28C1.3, kin-1, unc-18, nhr-157, twk-2, gap-1, kvs-3, twk-7,
mec-1, unc-31, alh-5, nep-11, gbb-2, Y15E3A.4, dop-2, unc-10, egl-10, rbf-1, hir-1, flp-6, nep-2, clh-2, del-9, glb-24, srr-4, ncr-1, pmp-2, egl-8, slo-2, lpr-2, glt-4, frpr-9, pde-6

Set: ascaroside biosynthetic process (GO:1904070)
